# BL275 (RFC2)

Organism: Homo sapiens
Source: Harmonizome dataset NURSA Protein Complexes
Set type: protein complex
Association: protein-protein complex associations by identification of protein in complex recovered using IP-MS
Measurement: protein complex by immuno-precipitation followed by mass spectrometry

Genes (132):
- TCOF1 (treacle ribosome biogenesis factor 1)
- ZNF687 (zinc finger protein 687)
- HSPA9 (heat shock protein family A (Hsp70) member 9)
- HSP90AB1 (heat shock protein 90 alpha family class B member 1)
- CLASP1 (cytoplasmic linker associated protein 1)
- KIFC1 (kinesin family member C1)
- COPZ1 (coat protein complex I subunit zeta 1)
- RACGAP1 (Rac GTPase activating protein 1)
- TTC1 (tetratricopeptide repeat domain 1)
- CCT7 (chaperonin containing TCP1 subunit 7)
- ILF3 (interleukin enhancer binding factor 3)
- CPSF1 (cleavage and polyadenylation specific factor 1)
- MBD3 (methyl-CpG binding domain protein 3)
- RPS6KA4 (ribosomal protein S6 kinase A4)
- CHTF18 (chromosome transmission fidelity factor 18)
- DYNC1H1 (dynein cytoplasmic 1 heavy chain 1)
- SMC3 (structural maintenance of chromosomes 3)
- SAMD1 (sterile alpha motif domain containing 1)
- RUVBL2 (RuvB like AAA ATPase 2)
- RPA1 (replication protein A1)
- HSPA8 (heat shock protein family A (Hsp70) member 8)
- RUVBL1 (RuvB like AAA ATPase 1)
- NUMA1 (nuclear mitotic apparatus protein 1)
- NONO (non-POU domain containing octamer binding)
- ELF2 (E74 like ETS transcription factor 2)
- PUF60 (poly(U) binding splicing factor 60)
- WIZ (WIZ zinc finger)
- TUBB4B (tubulin beta 4B class IVb)
- PRRC2C (proline rich coiled-coil 2C)
- HNRNPA1 (heterogeneous nuclear ribonucleoprotein A1)
- POLDIP3 (DNA polymerase delta interacting protein 3)
- HSPD1 (heat shock protein family D (Hsp60) member 1)
- WDR36 (WD repeat domain 36)
- HSP90AA1 (heat shock protein 90 alpha family class A member 1)
- HDAC2 (histone deacetylase 2)
- HSP90B1 (heat shock protein 90 beta family member 1)
- CCT8 (chaperonin containing TCP1 subunit 8)
- TPR (translocated promoter region, nuclear basket protein)
- IARS1 (isoleucyl-tRNA synthetase 1)
- NUP153 (nucleoporin 153)
- EIF2B4 (eukaryotic translation initiation factor 2B subunit delta)
- SEPTIN9 (septin 9)
- SMC4 (structural maintenance of chromosomes 4)
- CHD4 (chromodomain helicase DNA binding protein 4)
- GIGYF2 (GRB10 interacting GYF protein 2)
- CHTOP (chromatin target of PRMT1)
- IQGAP1 (IQ motif containing GTPase activating protein 1)
- RANGAP1 (Ran GTPase activating protein 1)
- SNRNP200 (small nuclear ribonucleoprotein U5 subunit 200)
- UBA52 (ubiquitin A-52 residue ribosomal protein fusion product 1)
- SPTAN1 (spectrin alpha, non-erythrocytic 1)
- ACTG1 (actin gamma 1)
- VIM (vimentin)
- RCOR1 (REST corepressor 1)
- DYNC1LI1 (dynein cytoplasmic 1 light intermediate chain 1)
- RPL24 (ribosomal protein L24)
- AHNAK (AHNAK nucleoprotein)
- RIF1 (replication timing regulatory factor 1)
- RFC1 (replication factor C subunit 1)
- CDKN2AIP (CDKN2A interacting protein)
- HIRA (histone cell cycle regulator)
- MYO16 (myosin XVI)
- HSPA5 (heat shock protein family A (Hsp70) member 5)
- MATR3 (matrin 3)
- TARDBP (TAR DNA binding protein)
- CLTC (clathrin heavy chain)
- HNRNPA2B1 (heterogeneous nuclear ribonucleoprotein A2/B1)
- CDC5L (cell division cycle 5 like)
- CCT3 (chaperonin containing TCP1 subunit 3)
- U2AF1 (U2 small nuclear RNA auxiliary factor 1)
- EIF2S1 (eukaryotic translation initiation factor 2 subunit alpha)
- SF3B2 (splicing factor 3b subunit 2)
- SPTBN1 (spectrin beta, non-erythrocytic 1)
- EEF1D (eukaryotic translation elongation factor 1 delta)
- DROSHA (drosha ribonuclease III)
- RFC4 (replication factor C subunit 4)
- SF3B1 (splicing factor 3b subunit 1)
- NFRKB (nuclear factor related to kappaB binding protein)
- TUBB3 (tubulin beta 3 class III)
- SPAG9 (sperm associated antigen 9)
- CCAR1 (cell division cycle and apoptosis regulator 1)
- DDX46 (DEAD-box helicase 46)
- USP7 (ubiquitin specific peptidase 7)
- PCBP3 (poly(rC) binding protein 3)
- SMARCA4 (SWI/SNF related BAF chromatin remodeling complex subunit ATPase 4)
- ADNP (activity dependent neuroprotector homeobox)
- BABAM1 (BRISC and BRCA1 A complex member 1)
- SF3B3 (splicing factor 3b subunit 3)
- RFC5 (replication factor C subunit 5)
- PRB3 (proline rich protein BstNI subfamily 3)
- EPRS1 (glutamyl-prolyl-tRNA synthetase 1)
- EP400 (E1A binding protein p400)
- RPS8 (ribosomal protein S8)
- RFC3 (replication factor C subunit 3)
- RBM14 (RNA binding motif protein 14)
- SCAF8 (SR-related CTD associated factor 8)
- HNRNPM (heterogeneous nuclear ribonucleoprotein M)
- TOP2A (DNA topoisomerase II alpha)
- CLASP2 (cytoplasmic linker associated protein 2)
- HCFC1 (host cell factor C1)
- HNRNPUL2 (heterogeneous nuclear ribonucleoprotein U like 2)
- LMNA (lamin A/C)
- RFC2 (replication factor C subunit 2)
- PATL1 (PAT1 homolog 1, processing body mRNA decay factor)
- SFPQ (splicing factor proline and glutamine rich)
- MTA2 (metastasis associated 1 family member 2)
- HSPB1 (heat shock protein family B (small) member 1)
- HSPA1B (heat shock protein family A (Hsp70) member 1B)
- SMARCC2 (SWI/SNF related BAF chromatin remodeling complex subunit C2)
- RAD21 (RAD21 cohesin complex component)
- PHF8 (PHD finger protein 8)
- TPX2 (TPX2 microtubule nucleation factor)
- CNOT2 (CCR4-NOT transcription complex subunit 2)
- NCAPG (non-SMC condensin I complex subunit G)
- TUBA1C (tubulin alpha 1c)
- HSPA1L (heat shock protein family A (Hsp70) member 1 like)
- CCAR2 (cell cycle and apoptosis regulator 2)
- SUPT16H (SPT16 homolog, facilitates chromatin remodeling subunit)
- TUBB (tubulin beta class I)
- SLTM (SAFB like transcription modulator)
- HNRNPAB (heterogeneous nuclear ribonucleoprotein A/B)
- EFTUD2 (elongation factor Tu GTP binding domain containing 2)
- HNRNPK (heterogeneous nuclear ribonucleoprotein K)
- PLOD3 (procollagen-lysine,2-oxoglutarate 5-dioxygenase 3)
- MSH6 (mutS homolog 6)
- CEP170 (centrosomal protein 170)
- TRIM28 (tripartite motif containing 28)
- RPS3 (ribosomal protein S3)
- DDX5 (DEAD-box helicase 5)
- TMPO (thymopoietin)
- HNRNPU (heterogeneous nuclear ribonucleoprotein U)
- MAP7 (microtubule associated protein 7)
